Organism: Homo sapiens
Source: miEAA, GO Annotations indirect mature

microRNAs (457):
hsa-miR-510-5p, hsa-miR-548aq-5p, hsa-miR-338-3p, hsa-miR-125b-5p, hsa-miR-6848-3p, hsa-miR-3120-5p, hsa-miR-1304-3p, hsa-miR-652-3p, hsa-miR-510-3p, hsa-miR-485-5p, hsa-miR-5690, hsa-miR-1277-5p, hsa-let-7f-2-3p, hsa-miR-181b-5p, hsa-miR-4699-5p, hsa-miR-4778-3p, hsa-miR-4775, hsa-miR-186-5p, hsa-miR-148b-3p, hsa-miR-483-5p, hsa-miR-192-3p, hsa-miR-6740-3p, hsa-miR-6840-3p, hsa-miR-6888-3p, hsa-miR-378a-5p,
hsa-miR-6895-3p, hsa-miR-5589-5p, hsa-miR-623, hsa-miR-190a-3p, hsa-miR-193b-5p, hsa-miR-411-5p, hsa-miR-511-3p, hsa-miR-5582-3p, hsa-miR-223-3p, hsa-miR-3928-3p, hsa-miR-130b-5p, hsa-miR-4667-3p, hsa-miR-466, hsa-miR-6502-3p, hsa-miR-525-5p, hsa-miR-3915, hsa-miR-7110-3p, hsa-miR-6779-5p, hsa-miR-7109-3p, hsa-miR-6790-3p, hsa-miR-30b-3p, hsa-miR-3689c, hsa-miR-615-3p, hsa-miR-6833-3p, hsa-miR-30c-1-3p,
hsa-miR-6815-3p, hsa-miR-3123, hsa-miR-4766-5p, hsa-miR-3130-5p, hsa-miR-524-5p, hsa-miR-6077, hsa-miR-627-3p, hsa-miR-660-3p, hsa-miR-2276-5p, hsa-miR-7160-5p, hsa-miR-378h, hsa-miR-378i, hsa-miR-3182, hsa-miR-4469, hsa-miR-6891-5p, hsa-miR-378c, hsa-miR-4768-3p, hsa-miR-6513-3p, hsa-miR-3929, hsa-miR-6749-3p, hsa-miR-4659a-3p, hsa-miR-6806-5p, hsa-let-7d-5p, hsa-miR-6728-5p, hsa-miR-6809-3p,
hsa-miR-599, hsa-miR-548y, hsa-miR-6758-5p, hsa-miR-5589-3p, hsa-miR-6804-5p, hsa-miR-4665-3p, hsa-miR-450b-3p, hsa-miR-5586-3p, hsa-miR-381-3p, hsa-miR-4252, hsa-miR-6513-5p, hsa-miR-922, hsa-miR-4768-5p, hsa-miR-4283, hsa-miR-548am-3p, hsa-miR-6795-3p, hsa-miR-548ad-5p, hsa-miR-3924, hsa-miR-4478, hsa-miR-887-5p, hsa-miR-6766-3p, hsa-miR-548b-3p, hsa-miR-6813-5p, hsa-miR-6862-5p, hsa-miR-422a,
hsa-miR-1255b-2-3p, hsa-miR-1265, hsa-miR-7113-3p, hsa-miR-7108-3p, hsa-miR-378b, hsa-miR-548ae-5p, hsa-miR-4659b-3p, hsa-miR-6773-3p, hsa-miR-4433a-3p, hsa-miR-580-5p, hsa-miR-449b-3p, hsa-miR-5189-3p, hsa-miR-4709-3p, hsa-miR-8080, hsa-miR-5581-5p, hsa-miR-6881-3p, hsa-miR-5011-5p, hsa-miR-526b-5p, hsa-miR-6085, hsa-miR-8064, hsa-miR-6124, hsa-miR-7515, hsa-miR-500a-5p, hsa-miR-6807-5p, hsa-miR-657,
hsa-miR-1226-3p, hsa-miR-6890-5p, hsa-miR-5699-5p, hsa-miR-329-3p, hsa-miR-634, hsa-miR-532-3p, hsa-miR-378e, hsa-miR-640, hsa-miR-548j-3p, hsa-miR-548w, hsa-miR-6745, hsa-miR-6808-5p, hsa-miR-873-5p, hsa-miR-548ah-3p, hsa-miR-297, hsa-miR-5089-5p, hsa-miR-365b-5p, hsa-miR-342-3p, hsa-miR-4697-3p, hsa-miR-7110-5p, hsa-miR-6740-5p, hsa-miR-30c-2-3p, hsa-miR-6780a-5p, hsa-miR-6770-5p, hsa-miR-6884-5p,
hsa-miR-218-5p, hsa-miR-6867-3p, hsa-miR-548b-5p, hsa-miR-3689b-3p, hsa-miR-4253, hsa-miR-377-3p, hsa-miR-6887-3p, hsa-miR-2116-3p, hsa-miR-6792-3p, hsa-miR-3614-3p, hsa-miR-548d-5p, hsa-miR-5002-5p, hsa-miR-6131, hsa-miR-3122, hsa-miR-378f, hsa-miR-548aj-3p, hsa-miR-2114-3p, hsa-miR-769-3p, hsa-miR-3690, hsa-miR-3180-5p, hsa-miR-4731-5p, hsa-miR-375-3p, hsa-miR-4649-3p, hsa-miR-138-5p, hsa-miR-6780a-3p,
hsa-miR-6768-5p, hsa-miR-339-5p, hsa-miR-144-3p, hsa-miR-500b-3p, hsa-miR-4452, hsa-miR-4743-3p, hsa-miR-1185-1-3p, hsa-miR-148a-5p, hsa-miR-4273, hsa-miR-423-5p, hsa-miR-4666a-5p, hsa-miR-3650, hsa-let-7c-5p, hsa-miR-4723-3p, hsa-miR-6894-3p, hsa-miR-1234-3p, hsa-miR-335-5p, hsa-miR-4722-5p, hsa-miR-548ay-5p, hsa-miR-448, hsa-miR-4511, hsa-miR-6752-5p, hsa-miR-3914, hsa-miR-7111-3p, hsa-miR-410-3p,
hsa-miR-197-3p, hsa-miR-5699-3p, hsa-miR-5581-3p, hsa-miR-8485, hsa-miR-582-3p, hsa-miR-1303, hsa-miR-4685-3p, hsa-miR-548s, hsa-miR-6757-3p, hsa-miR-548au-5p, hsa-miR-200b-3p, hsa-miR-223-5p, hsa-miR-6826-3p, hsa-miR-21-5p, hsa-miR-3187-3p, hsa-miR-1912-3p, hsa-miR-3665, hsa-miR-4755-5p, hsa-miR-6845-3p, hsa-miR-1273h-5p, hsa-miR-616-5p, hsa-miR-5585-3p, hsa-miR-6856-5p, hsa-miR-4635, hsa-miR-539-3p,
hsa-miR-2355-5p, hsa-miR-3201, hsa-miR-548c-3p, hsa-miR-3160-5p, hsa-miR-4279, hsa-miR-3664-3p, hsa-miR-4691-5p, hsa-miR-3154, hsa-miR-3938, hsa-miR-3184-3p, hsa-miR-1185-2-3p, hsa-miR-5006-3p, hsa-miR-586, hsa-miR-4438, hsa-miR-6751-5p, hsa-miR-5189-5p, hsa-miR-3190-3p, hsa-miR-520d-5p, hsa-miR-2117, hsa-miR-4670-5p, hsa-miR-3140-3p, hsa-miR-93-3p, hsa-miR-205-3p, hsa-miR-3679-3p, hsa-miR-26b-5p,
hsa-miR-124-3p, hsa-miR-3161, hsa-miR-3184-5p, hsa-miR-26b-3p, hsa-miR-6071, hsa-miR-211-5p, hsa-miR-1285-3p, hsa-miR-4779, hsa-miR-3183, hsa-miR-8079, hsa-miR-6504-3p, hsa-miR-4695-5p, hsa-miR-548x-3p, hsa-miR-216b-3p, hsa-miR-4257, hsa-miR-6499-3p, hsa-miR-6747-5p, hsa-miR-5196-3p, hsa-miR-5193, hsa-miR-7156-5p, hsa-miR-548o-5p, hsa-miR-495-5p, hsa-miR-126-3p, hsa-miR-378a-3p, hsa-miR-5692a,
hsa-miR-6514-3p, hsa-miR-4795-3p, hsa-miR-3615, hsa-miR-548as-5p, hsa-miR-548ar-5p, hsa-miR-3124-3p, hsa-miR-6867-5p, hsa-miR-7158-3p, hsa-miR-6728-3p, hsa-miR-892b, hsa-miR-548h-5p, hsa-miR-6875-3p, hsa-miR-200c-3p, hsa-miR-92b-5p, hsa-miR-4258, hsa-miR-3692-5p, hsa-miR-363-5p, hsa-miR-4769-3p, hsa-miR-519d-5p, hsa-miR-559, hsa-miR-548ap-5p, hsa-miR-4448, hsa-miR-192-5p, hsa-miR-216b-5p, hsa-miR-665,
hsa-miR-6842-5p, hsa-miR-4287, hsa-miR-3679-5p, hsa-miR-224-5p, hsa-miR-1248, hsa-miR-6832-3p, hsa-miR-3140-5p, hsa-miR-365a-5p, hsa-miR-3614-5p, hsa-miR-548i, hsa-miR-371b-5p, hsa-miR-6500-3p, hsa-miR-670-5p, hsa-miR-766-5p, hsa-miR-3925-5p, hsa-miR-3686, hsa-miR-6832-5p, hsa-miR-6860, hsa-miR-1911-3p, hsa-miR-6868-3p, hsa-miR-548ab, hsa-miR-583, hsa-miR-3945, hsa-miR-548bb-5p, hsa-miR-127-3p,
hsa-miR-7151-3p, hsa-miR-548am-5p, hsa-miR-9-3p, hsa-miR-1185-5p, hsa-miR-1279, hsa-miR-3682-3p, hsa-miR-450a-1-3p, hsa-miR-520a-5p, hsa-miR-1237-3p, hsa-miR-567, hsa-miR-548ak, hsa-miR-4530, hsa-miR-590-3p, hsa-miR-603, hsa-miR-512-5p, hsa-miR-501-5p, hsa-miR-4297, hsa-miR-612, hsa-miR-6803-5p, hsa-miR-670-3p, hsa-miR-3126-3p, hsa-miR-4791, hsa-miR-3163, hsa-miR-6893-5p, hsa-miR-519e-5p,
hsa-miR-1238-3p, hsa-miR-548a-5p, hsa-miR-4710, hsa-miR-6769b-3p, hsa-miR-542-5p, hsa-miR-101-3p, hsa-miR-372-5p, hsa-miR-1179, hsa-miR-6858-3p, hsa-miR-4505, hsa-miR-3177-5p, hsa-miR-6758-3p, hsa-miR-4254, hsa-miR-4482-5p, hsa-miR-3613-3p, hsa-miR-17-5p, hsa-miR-4668-5p, hsa-miR-6821-3p, hsa-miR-1281, hsa-miR-6817-3p, hsa-miR-617, hsa-miR-1228-3p, hsa-miR-126-5p, hsa-miR-362-3p, hsa-miR-940,
hsa-miR-1295b-5p, hsa-miR-642a-5p, hsa-miR-1245a, hsa-miR-6729-3p, hsa-miR-484, hsa-miR-378d, hsa-miR-548n, hsa-miR-6835-5p, hsa-miR-6849-3p, hsa-miR-6515-3p, hsa-miR-4421, hsa-miR-578, hsa-miR-3663-5p, hsa-miR-4701-5p, hsa-miR-4267, hsa-miR-487a-3p, hsa-miR-3187-5p, hsa-miR-4672, hsa-miR-1199-5p, hsa-miR-203b-3p, hsa-miR-588, hsa-miR-7107-5p, hsa-miR-1470, hsa-miR-6892-3p, hsa-miR-3689a-3p,
hsa-miR-483-3p, hsa-miR-20a-5p, hsa-miR-196a-5p, hsa-miR-497-3p, hsa-miR-5787, hsa-miR-6748-3p, hsa-miR-136-5p, hsa-miR-429, hsa-miR-1827, hsa-miR-3941, hsa-miR-515-5p, hsa-miR-548aq-3p, hsa-miR-4786-3p, hsa-miR-765, hsa-miR-513b-5p, hsa-miR-4686, hsa-miR-1298-3p, hsa-miR-5010-3p, hsa-miR-4652-3p, hsa-miR-3675-5p, hsa-miR-125a-3p, hsa-miR-6751-3p, hsa-miR-4303, hsa-miR-4762-3p, hsa-miR-3691-3p,
hsa-miR-548c-5p, hsa-miR-373-5p, hsa-miR-6873-3p, hsa-miR-1272, hsa-miR-34b-3p, hsa-miR-548j-5p, hsa-miR-493-5p, hsa-let-7b-5p, hsa-miR-3173-3p, hsa-miR-1278, hsa-miR-4719, hsa-miR-935, hsa-miR-6800-3p, hsa-miR-6722-5p, hsa-miR-3913-5p, hsa-miR-7-5p, hsa-miR-6788-5p, hsa-miR-216a-5p, hsa-miR-6843-3p, hsa-miR-4435, hsa-miR-95-5p, hsa-miR-4755-3p, hsa-miR-204-5p, hsa-miR-4680-3p, hsa-miR-133a-5p,
hsa-miR-143-5p, hsa-miR-4753-3p, hsa-miR-6732-5p, hsa-miR-1276, hsa-miR-371a-5p, hsa-miR-548ae-3p, hsa-miR-10a-5p

microRNA set: postsynaptic density membrane (GO:0098839)
